Term: systemic lupus erythematosus
Species: Homo sapiens
Database: DISEASES (Jensen lab), knowledge channel; confidence from 1 to 5
Description: A lupus erythematosus that is an inflammation of connective tissue marked by skin rashes, joint pain and swelling, inflammation of the kidneys and inflammation of the tissue surrounding the heart.
Identifier: DOID:9074
Synonyms: disseminated lupus erythematosus; Libman Sacks disease; lupus erythematosus disseminatus; SLE; SLEH1; SLE - systemic lupus erythematosus
Parent terms: is a connective tissue disease; is a lupus erythematosus; is a Inflammation

Genes annotated directly (5):
- SAA1 (serum amyloid A1): confidence 3, AmyCo
- SAA2 (serum amyloid A2): confidence 3, AmyCo
- TLR7 (toll like receptor 7): confidence 4, UniProtKB-KW
- XRCC5 (X-ray repair cross complementing 5): confidence 4, UniProtKB-KW
- XRCC6 (X-ray repair cross complementing 6): confidence 4, UniProtKB-KW

Genes annotated directly: confidence 5, MedlinePlus (9):
CRP TNFAIP3 PTPN22 NCF2 DNASE1L3 PDCD1 DNASE1 BANK1 RIPK1

Genes annotated directly: confidence 5, MedlinePlus | confidence 4, UniProtKB-KW (13):
ITGAM, C4A, FCGR2B, IRF5, TNFSF4, STAT4, C4B, CR2, CTLA4, RASGRP1, TLR5, LTK, TREX1
